GO0000407 pre autophagosomal structure
Homo sapiens, miEAA, miRWalk GO mature

microRNAs (17):
- hsa-miR-335-5p
- hsa-miR-615-3p
- hsa-miR-877-5p
- hsa-miR-16-5p
- hsa-miR-25-3p
- hsa-miR-423-5p
- hsa-miR-18a-3p
- hsa-miR-10b-5p
- hsa-miR-1-3p
- hsa-miR-210-3p
- hsa-miR-92a-3p
- hsa-miR-125b-5p
- hsa-miR-17-5p
- hsa-miR-744-5p
- hsa-miR-296-3p
- hsa-miR-7-5p
- hsa-miR-484
